GO term: enucleate erythrocyte development
Species: Mus musculus
Database: Gene Ontology annotations
Description: The process aimed at the progression of an enucleate erythrocyte over time, from initial commitment of the cell to a specific fate, to the fully functional differentiated cell.
Identifier: GO:0048822
Synonyms: enucleate RBC development; enucleate red blood cell development
Parent terms: is a erythrocyte development; part of enucleate erythrocyte differentiation
Child terms with annotated genes: enucleate erythrocyte maturation (7)
Aspect: biological process
Evidence codes: IMP mutant phenotype

Genes annotated directly (2):
- Maea (macrophage erythroblast attacher): acts upstream of or within, IMP PMID:16707498
- Med1 (mediator complex subunit 1): acts upstream of or within, IMP PMID:21098667

Further genes annotated to more specific terms (7):
Bloodlinc, Diaph3, Hdac6, Nemp1, Plek2, Rac1, Rac2
